Organism: Caenorhabditis elegans
Source: Gene Ontology annotations
Aspect: biological process
Evidence codes: IDA direct assay; IMP mutant phenotype

Genes annotated directly (3):
- bre-5 (Beta-1,3-galactosyltransferase bre-5;Hexosyltransferase): involved in, IMP PMID:12944392
- fut-1 (Alpha-(1,3)-fucosyltransferase fut-1): involved in, IDA PMID:9675224
- bre-3 (Beta-1,4-mannosyltransferase bre-3): involved in, IMP PMID:12944392

Further genes annotated to more specific terms (65):
agl-1 bus-1 D1005.2 glf-1 gly-20 gob-1 gpi-1 gsy-1 gyg-1 gyg-2 mpdu-1 oac-1 oac-10 oac-11 oac-12 oac-13 oac-15 oac-16 oac-17 oac-19 oac-2 oac-21 oac-22 oac-23 oac-24
oac-25 oac-26 oac-27 oac-28 oac-29 oac-30 oac-34 oac-35 oac-36 oac-37 oac-38 oac-4 oac-40 oac-41 oac-42 oac-43 oac-44 oac-45 oac-48 oac-49 oac-51 oac-52 oac-56 oac-57 oac-58
oac-59 oac-8 pck-1 pck-2 pck-3 pgk-1 pyc-1 R04B5.5 R04B5.6 rml-1 rml-3 T04A8.7 tpi-1 tps-1 tps-2

GO term: carbohydrate biosynthetic process
The chemical reactions and pathways resulting in the formation of carbohydrates, any of a group of organic compounds based of the general formula Cx(H2O)y.
Identifier: GO:0016051
Synonyms: anabolic carbohydrate metabolic process; anabolic carbohydrate metabolism; carbohydrate anabolism; carbohydrate biosynthesis; carbohydrate formation; carbohydrate synthesis
Parent terms: is a carbohydrate metabolic process; is a biosynthetic process
Child terms with annotated genes: polysaccharide biosynthetic process (51); oligosaccharide biosynthetic process (5); monosaccharide biosynthetic process (9)
